Organism: Homo sapiens
Source: Harmonizome dataset Sanger Dependency Map Cancer Cell Line Proteomics
Set type: cell line
Association: gene-cell line associations by differential expression of genes across cell lines
Measurement: protein expression by mass spectrometry

Higher abundance (99):
FYTTD1 RBMXL1 NUP153 RAB7A P3H2 NKRF UTP14A LSG1 TARDBP RPF1 PRKCSH SEC62 DHRS2 NOP2 PEX14 DDX24 AK4 TBL1XR1 HNRNPDL NONO OSBPL11 SNIP1 RNPC3 NOL9 RAP1A
RRP15 KPNA4 RBM22 KBTBD2 CCDC137 TSPYL1 HNRNPA1 CPOX FBP1 NOLC1 HNRNPM HNRNPA2B1 RTTN SRSF3 ELAVL1 TAF13 DNAJC11 SFPQ EIF6 ILF3 MRPL51 POP1 LOC646626 DNTTIP2 PGRMC1
CNOT10 DHX9 MED19 SURF6 EBNA1BP2 ADAM17 IGF1R GFM1 DBT SON TMEM201 HSPA2 SNX33 AGO2 TFRC NIP7 ZNF326 TBL3 OS9 FAM162A POLR2A NVL RAVER1 RBM15 NOP10
SLC39A14 ZC3H18 HNRNPC PINX1 ATP2C1 PTGFRN FTSJ3 RBM25 CWF19L2 NOP16 INTS12 TRMT10C SNW1 RSL24D1 PPAN RBM14 ORC1 FABP5P11 SRSF6 SNRPD3 SLC7A1 AHRR PKMYT1 SDF4

Lower abundance (100):
- AAGAB (alpha and gamma adaptin binding protein)
- AGFG1 (ArfGAP with FG repeats 1)
- AKAP13 (A-kinase anchoring protein 13)
- ALKBH4 (alkB homolog 4, lysine demethylase)
- ANAPC10 (anaphase promoting complex subunit 10)
- ARFGEF2 (ARF guanine nucleotide exchange factor 2)
- ARHGEF7 (Rho guanine nucleotide exchange factor 7)
- ARL6IP5 (ARF like GTPase 6 interacting protein 5)
- ARMC10 (armadillo repeat containing 10)
- ATP6V0D2 (ATPase H+ transporting V0 subunit d2)
- AVL9 (AVL9 cell migration associated)
- BACC1 (BPTF associated chromatin complex component 1)
- BLOC1S5 (biogenesis of lysosomal organelles complex 1 subunit 5)
- BRCA1 (BRCA1 DNA repair associated)
- CAB39 (calcium binding protein 39)
- CASZ1 (castor zinc finger 1)
- CD70 (CD70 molecule)
- CFAP20 (cilia and flagella associated protein 20)
- CHMP2B (charged multivesicular body protein 2B)
- CLYBL (citramalyl-CoA lyase)
- CMC2 (C-X9-C motif containing 2)
- CPT2 (carnitine palmitoyltransferase 2)
- DDX6 (DEAD-box helicase 6)
- DHCR24 (24-dehydrocholesterol reductase)
- DHX29 (DExH-box helicase 29)
- EIF4E2 (eukaryotic translation initiation factor 4E family member 2)
- FAM114A2 (family with sequence similarity 114 member A2)
- FAM184A (family with sequence similarity 184 member A)
- FLJ31662
- GGA1 (golgi associated, gamma adaptin ear containing, ARF binding protein 1)
- GNA13 (G protein subunit alpha 13)
- GNE (glucosamine (UDP-N-acetyl)-2-epimerase/N-acetylmannosamine kinase)
- GPR107 (G protein-coupled receptor 107)
- GPX1 (glutathione peroxidase 1)
- GTPBP1 (GTP binding protein 1)
- GTPBP6 (GTP binding protein 6)
- HCLS1 (hematopoietic cell-specific Lyn substrate 1)
- HDDC2 (HD domain containing 2)
- HMBS (hydroxymethylbilane synthase)
- HPS6 (HPS6 biogenesis of lysosomal organelles complex 2 subunit 3)
- HSD17B11 (hydroxysteroid 17-beta dehydrogenase 11)
- KBTBD11 (kelch repeat and BTB domain containing 11)
- LAGE3 (L antigen family member 3)
- LIMD1 (LIM domain containing 1)
- LOC105371637 (uncharacterized LOC105371637)
- LOC105373020 (uncharacterized LOC105373020)
- MCEE (methylmalonyl-CoA epimerase)
- METTL15 (methyltransferase 15, mitochondrial 12S rRNA N4-cytidine)
- MMP15 (matrix metallopeptidase 15)
- MPV17 (mitochondrial inner membrane protein MPV17)
- MTF2 (metal response element binding transcription factor 2)
- MTFR1L (mitochondrial fission regulator 1 like)
- NAE1 (NEDD8 activating enzyme E1 subunit 1)
- NAGK (N-acetylglucosamine kinase)
- NAPA (NSF attachment protein alpha)
- NBN (nibrin)
- NELFB (negative elongation factor complex member B)
- NELFE (negative elongation factor complex member E)
- NLRX1 (NLR family member X1)
- OR4K3 (olfactory receptor family 4 subfamily K member 3 (gene/pseudogene))
- PCSK9 (proprotein convertase subtilisin/kexin type 9)
- PFKFB2 (6-phosphofructo-2-kinase/fructose-2,6-biphosphatase 2)
- PHC2 (polyhomeotic homolog 2)
- PIK3R4 (phosphoinositide-3-kinase regulatory subunit 4)
- PIN1 (peptidylprolyl cis/trans isomerase, NIMA-interacting 1)
- PLIN2 (perilipin 2)
- PPP1R14B (protein phosphatase 1 regulatory inhibitor subunit 14B)
- PRKRA (protein activator of interferon induced protein kinase EIF2AK2)
- RNY3P2 (RNY3 pseudogene 2)
- RPE (ribulose-5-phosphate-3-epimerase)
- RPIA (ribose 5-phosphate isomerase A)
- RRM2 (ribonucleotide reductase regulatory subunit M2)
- SH2D1A (SH2 domain containing 1A)
- SLC25A1 (solute carrier family 25 member 1)
- SLC35E1 (solute carrier family 35 member E1)
- SP100 (SP100 nuclear body protein)
- STRN3 (striatin 3)
- SUSD6 (sushi domain containing 6)
- TBC1D4 (TBC1 domain family member 4)
- TBCE (tubulin folding cofactor E)
- THAP11 (THAP domain containing 11)
- TJP1 (tight junction protein 1)
- TMA7 (translation machinery associated 7 homolog)
- TRADD (TNFRSF1A associated via death domain)
- TRBV7-1 (T cell receptor beta variable 7-1 (non-functional))
- TRIM21 (tripartite motif containing 21)
- TRIP10 (thyroid hormone receptor interactor 10)
- TRNT1 (tRNA nucleotidyl transferase 1)
- TSC22D4 (TSC22 domain family member 4)
- UBE2T (ubiquitin conjugating enzyme E2 T)
- USP1 (ubiquitin specific peptidase 1)
- VPS11 (VPS11 core subunit of CORVET and HOPS complexes)
- VPS16 (VPS16 core subunit of CORVET and HOPS complexes)
- WAS (WASP actin nucleation promoting factor)
- WDR89 (WD repeat domain 89)
- WIPF2 (WAS/WASL interacting protein family member 2)
- YPEL5 (yippee like 5)
- ZMAT2 (zinc finger matrin-type 2)
- ZNF101 (zinc finger protein 101)
- ZNF692 (zinc finger protein 692)

Gene set: KYSE-270
cell line derived from Esophageal Squamous Cell Carcinoma Tumour (Cell Model Passports, SIDM01029)
Link: https://cellmodelpassports.sanger.ac.uk/passports/SIDM01029
